Disease: Neutropenia
Species: Homo sapiens
Database: DisGeNET, all sources
UMLS: C0027947
Class: Disease or Syndrome

Score 0.3 or more (23):
- ELANE (elastase, neutrophil expressed)
- JAGN1 (jagunal vesicle mediated transporter 1)
- CSF3 (colony stimulating factor 3)
- GATA1 (GATA binding protein 1)
- ABCB1 (ATP binding cassette subfamily B member 1)
- SMARCD2 (SWI/SNF related BAF chromatin remodeling complex subunit D2)
- TCN2 (transcobalamin 2)
- AP3D1 (adaptor related protein complex 3 subunit delta 1)
- HTRA2 (HtrA serine peptidase 2)
- UGT1A1 (UDP glucuronosyltransferase family 1 member A1)
- GFI1 (growth factor independent 1 transcriptional repressor)
- CSF2 (colony stimulating factor 2)
- DPYD (dihydropyrimidine dehydrogenase)
- TPMT (thiopurine S-methyltransferase)
- MTHFR (methylenetetrahydrofolate reductase)
- STAT3 (signal transducer and activator of transcription 3)
- IFNA2 (interferon alpha 2)
- FCGR2B (Fc gamma receptor IIb)
- HOXD13 (homeobox D13)
- IL1B (interleukin 1 beta)
- NUP98 (nucleoporin 98 and 96 precursor)
- RPS14 (ribosomal protein S14)
- TNFRSF10A (TNF receptor superfamily member 10a)

Score 0.1 to 0.3 (114):
C5 C5AR1 CSF3R PTAFR G6PC3 SLC37A4 HAX1 CD40LG WAS AP3B1 CXCR4 KRAS VPS13B BTK ERCC2 IFNG SBDS USB1 CD79B FMO3 GATA2 NRAS PML PRKAR1A SRP54
STAT5B GINS1 VPS45 AGA ATRX CD40 CD79A LYST ERCC3 MECOM FANCA FANCC FANCD2 FANCE FANCG GPT GSS GTF2E2 HBB IGHM IGLL1 IL7R CIITA MSN MMUT
NPM1 NUMA1 PRDX1 PCCA PCCB PGM3 PIK3R1 PRF1 ABCD4 RAB27A RARA RFX5 RFXAP RMRP RPL11 RPL18 RPL26 RPS7 RPS17 STK4 TCF3 TERC TERT TFR2 TFRC
UBE2A UGT1A WIPF1 ZBTB16 RNF113A RFXANK STX11 RECQL4 EIF2AK3 TCIRG1 MAD2L2 SLC35A1 SF3B1 COG4 MMACHC LAMTOR2 BLNK SEC61A1 SMARCAL1 IRAK4 TDP2 TET2 BCOR FANCI LMBRD1
LRRC8A NABP1 EFL1 TBL1XR1 CLPB FIP1L1 SLC46A1 DNAJC21 MPLKIP MMAA SAMD9L MMAB IRF2BP2 GTF2H5

Score below 0.1, mostly text-mined (251):
CDA CRP THAS CHPT1 DHDDS TAFAZZIN UGT1A6 ABCC2 IFNA1 IFNA13 SLC35A2 ANC SLC17A5 UGT1A10 UGT1A8 UGT1A7 UGT1A4 CDK4 CYP3A5 ERCC1 IL6 TFF1 ABCG2 SLCO1B1 ALB
ACKR1 G6PC1 CXCL1 GSTM1 GSTP1 MBL2 NCAM1 TP53 TYMS NUDT15 CD177 BCL2 BRCA1 CAMP CASP3 CTLA4 CYP2C8 CYP3A4 SLC29A1 EPO F2 FCGR3A FCGR3B GEM GSTT1
HMOX1 IL11 ITPA JAK2 MDM2 ABCC1 MTX1 PAEP PIK3CA PIK3CB PIK3CD PIK3CG RRM1 CXCL12 TNF XPC XRCC1 SLC28A1 ABCC4 SLCO1B3 LEF1 ADA2 UGT1A5 UGT1A9 UGT1A3
TDP1 UGGT1 BOC CDAN1 AOC1 ABO ACTB ADK ADM PARP1 GRK3 AGRP ALK APEX1 ABCC6 ARR3 ATP12A ATP4A BCHE BRAF BRCA2 C3 CASP8 CASR CD19
MS4A1 CD34 KIF23 CDC42 CEL CES1 CGA CHD2 CPB1 CSF1 CTNNB1 CXADR CYP1B1 CYP2A6 CYP2B6 CYP2C19 CYP2C9 DAPK1 DCTD ACE DDIT3 DHFR NQO1 DNM2 EGFR
SERPINB1 ELAVL1 ERBB2 ERCC4 ERCC5 ESR1 F3 FCGR1A FH FHL3 FOXC1 FLT3 FLT3LG FUS UTS2R CXCL2 MSH6 HLA-B HLA-DQB1 HLA-DRB1 HMMR HNF4A ICAM1 IDUA CFI
IFNAR1 IFNB1 IL6R IL10 IMPDH2 ITGAM EIF6 JAK1 KIT MCL1 MET MMP2 MMP9 MPP3 MTR MT1E NOTCH2 PAK3 PDCD1 PDE4B PLK1 PSMD3 PTK2 PXN RPS15
CCL2 SELE SELP SHBG SLC22A1 SMN1 SMN2 SPG7 STAT2 TRBV20OR9-2 TGFB1 THPO TLR2 TLR4 TOP1 TRAF6 TNFRSF4 UMPS VIP ZIC3 KAT6A SLC7A5 ZRSR2 IKBKG TP63
TNFSF10 TNFRSF10C DLEU2 NR1I2 SOCS3 ARTN PSTPIP1 ABCG1 LPIN2 PPP6R2 NR1I3 ABCC5 HUWE1 TRIM13 N4BP2L2 MERTK YME1L1 SLC27A5 WDHD1 ASF1A B3GAT1 DKK3 SLC45A2 JPT1 CYP39A1
REV1 KRT20 SEPTIN3 AICDA NCOA5 CREBZF GPSM3 SLC28A3 NOD2 MCPH1 PARP9 ABCC10 TIMM50 DIRAS1 TMTC3 DDX53 ASXL1 BTBD8 SLCO1B7 NOTCH2NLA MIR146B CXADRP1 NOTCH2NLC NOTCH2NLB RN7SL263P
SLCO1B3-SLCO1B7
